protein localization to nucleus
Rattus norvegicus, Gene Ontology annotations

A process in which a protein transports or maintains the localization of another protein to the nucleus.

Identifier: GO:0034504
Synonyms: protein localisation to nucleus; protein localization in cell nucleus; protein localization in nucleus
Parent terms: is a protein localization to organelle
Child terms with annotated genes: protein import into nucleus (116); maintenance of protein location in nucleus (25); protein localization to nuclear envelope (16); protein localization to nucleolus (14); protein localization to condensed nuclear chromosome (1); protein localization to nucleoplasm (3)
Aspect: biological process
Evidence codes: IBA biological aspect of ancestor; IDA direct assay; IEA electronic annotation; IMP mutant phenotype; ISO sequence orthology; ISS sequence or structural similarity

Genes annotated directly (9):
- Ahr (aryl hydrocarbon receptor): involved in, IMP PMID:32913241
- Gckr (glucokinase regulator): acts upstream of or within, ISO | involved in, IBA
- Hdgf (heparin binding growth factor): involved in, IDA PMID:19162039
- Lmna (lamin A/C): acts upstream of or within, ISO | involved in, ISS; ISO
- Nup155 (nucleoporin 155): acts upstream of or within positive effect, ISO
- Pml (PML nuclear body scaffold): involved in, IEA
- Tor1a (torsin family 1, member A): involved in, ISS; IBA; IEA; ISO
- Tor1aip1 (torsin 1A interacting protein 1): involved in, ISS
- Zbtb16 (zinc finger and BTB domain containing 16): involved in, IDA PMID:19191224

Genes annotated directly: involved in, ISS; ISO (5):
- Abca7 (ATP binding cassette subfamily A member 7)
- Ctdnep1 (CTD nuclear envelope phosphatase 1)
- Nuak2 (NUAK family kinase 2)
- Rpl11 (ribosomal protein L11)
- Ywhae (tyrosine 3-monooxygenase/tryptophan 5-monooxygenase activation protein, epsilon)

Genes annotated directly: involved in, IEA; ISO (10):
Calr, Cnep1r1, Col1a1, Dvl1, Ipo4, Mdm2, Paf1, Rap1gds1, Six1, Topors

Genes annotated directly: acts upstream of or within, ISO (13):
- Gusb (glucuronidase, beta)
- Pygo1 (pygopus family PHD finger 1)
- Cdkl5 (cyclin-dependent kinase-like 5)
- Xpo1 (exportin 1)
- Mamdc4 (MAM domain containing 4)
- Plrg1 (pleiotropic regulator 1)
- Smo (smoothened, frizzled class receptor)
- Htt (huntingtin)
- Syne2 (spectrin repeat containing nuclear envelope protein 2)
- Shh (sonic hedgehog signaling molecule)
- Dnajb6 (DnaJ heat shock protein family (Hsp40) member B6)
- Sox9 (SRY-box transcription factor 9)
- Irs1 (insulin receptor substrate 1)

Genes annotated directly: involved in, ISO (12):
- Cdkn2a (cyclin-dependent kinase inhibitor 2A)
- Traf3ip2 (Traf3 interacting protein 2)
- Xpa (XPA, DNA damage recognition and repair factor)
- Pikfyve (phosphoinositide kinase, FYVE-type zinc finger containing)
- Srsf1 (serine and arginine rich splicing factor 1)
- Six4 (SIX homeobox 4)
- Dcp1b (decapping mRNA 1B)
- Brat1 (BRCA1-associated ATM activator 1)
- Gbp2 (guanylate binding protein 2)
- Msx1 (msh homeobox 1)
- Hhex (hematopoietically expressed homeobox)
- Zbtb7a (zinc finger and BTB domain containing 7A)

Further genes annotated to more specific terms (159):
Kpna2l1, Eif4enif1, Appl1, Tnpo3, Fgf9, Stat3, Tert, Ddx5, Sun1, Rangap1, Kpnb1, Pom121, Lmnb1, Pinx1, Wrn, Nutf2, Utp14a, Tor1aip2, Nup160, Adar, Nup85, Rpf2, Nup62, Fam53c, Rrs1,
Gpn3, Cdkn1a, Notch1, Sqstm1, Heatr3, Ipo5, Tpr, Akirin2, Bbs4, Heatr1, Nup50, Nup214, Cwh43, Gpn1, Nop53, Txn1, Cry2, Npm1, Supt7l, Nup133, Utp25, Stk3, Taf8, Nup62cl, Sec13,
Appl2, Nfatc3, Hspa8, Nup88, Kpna2, Nr4a1, Il33, Wrap53, Kpna7, Six2, Tnpo2, Kpna5, Tbrg1, Pgr, Fam53b, Six3, Skp1, Grm5, Pom121l2, Pttg1ip, Ranbp2, Nutf2l1, Bard1, Mbtps1, Ipo9,
Hnrnpu, Nr5a1, Abra, Ran, Pola2, Tnpo1, Cfl1, Kcnq3, Med1, Fam76b, Tp53, Cdk5, Ipo7, Arl2, Drd1, Ipo13, Hikeshi, Sprn, Tmem147, Morc3, Noc4l, E2f3, Sp100, Lmnb2, Prickle1,
Elavl1, Txnip, Ranbp6, Syne1, Nup35, Nup98, Rpain, Osbpl8, Park7, Nup93, G2e3, Kpna4, Nup153, Nup107, Mmp12, Kpna1, Atf2, Nol8, Kcnq2, Majin, Dyrk1a, Tmco6, Nop14, Ppp3ca, 1700009N14Rikl,
Sumo1, Agt, Phb2, Taf3, Arl2bp, Tmem201, Rasl2-9, Rrp7a, Ints13, Bcl3, Lrrk2, Bmal1, Snupn, Kpna3, Tsc2, Efcc1, Sirt6, Ipo8, Nfkbia, Grk2, Ing1, Syk, Phip, Pik3r1, Nos3,
Kpna6, Hdac3, ENSRNOG00000069417, Spg11, Stk4, Sun2, Agap3, Nup54, Nup188
